# ZNF786 (zinc finger protein 786)

Organism: Homo sapiens
Source: ChEA3 tissue library, liver
Content: genes co-expressed with the factor in samples of this tissue

Co-expressed genes (300):
UFSP1, BRMS1, TRBJ2-6, TRBJ2-5, ZNF394, AMIGO3, OR52N4, DGKZP1, TFAP2E, ZNF398, TRBJ2-2P, ZNF668, INTS5, ZSCAN25, RNF166, TRBJ2-7, TSSC4, AC079354.6, CCDC102A, EEF1B2P3, TRGV7, RP11-307L3.2, FRS3, BRPF1, ARRDC5,
NCR3, IL27RA, CXorf65, ZNF425, TINF2, DHX30, GJD3, ZNF777, CICP3, RPL36AP13, MRPS18CP4, PLA2G12AP1, TRGVA, FSD1, HSPB1P2, SH2D1B, STK10, ZNF74, CCDC137, RBM14, ZC3H18, BUD13, GRK2, CST7, CTU2,
EFHD2, RBM4, TMOD4, HSPA1L, PLEKHF1, TSEN54, S1PR5, KRTAP5-6, PAICSP5, IL18RAP, AC011290.5, ALYREF, SAMD3, PM20D1, RP11-493E3.2, NRF1, NELFB, DNAI7, KLRD1, ZNF17, KIR3DL2, GSTA9P, RP11-68E19.1, KRTAP5-1, TGIF2P1,
PRF1, DPH2, SNAI3, ZNF474, RIMBP3, TMIGD2, DEF6, TFEB, AK4P4, RP11-467I20.3, ESS2, GPR65, SRP68P3, HRAS, CEACAMP3, RP11-705C15.2, TRIM68, CDK5R1, TRGV8, SIPA1, RRP9, PTPRCAP, AC096582.9, PPM1M, CAPN10,
FCMR, ABHD17A, URB2, CTSW, ZNF575, KLRF1, RPS15AP7, TBCC, STK32C, TSSK6, TRBJ2-2, NKG7, BORCS6, RHOG, ISCA1P3, PPP1CA, RP11-159F24.2, CD53, RASSF5, POMGNT2, TBX21, BORCS8-MEF2B, CCDC87, ARL4C, KIR2DS1,
ABCF2, FCRL6, WDR82, XRCC6P3, YBX1P4, PPP6R1, SYS1-DBNDD2, KIR2DL3, CD247, GFI1, NT5CP1, TRGC1, KIR2DL1, SASH3, RFXAP, GZMB, RP11-613M10.9, RP11-29H23.6, RP11-108F13.2, PIP4P1, RUNX3, INPP4A, APOBEC3G, RP11-463C14.1, LCK,
RNF216, C17orf67, HPS6, AC009133.23, CHRNA10, DOC2GP, OSBPL5, PTGER4, GNG2, TOMM20P2, PTPRC, TRBC1, FCF1P2, CTB-47B8.1, TBC1D10C, GZMA, LAX1, POU5F1P4, KLRG1, ARHGEF3, TRMU, ARHGAP45, AL049758.2, PTPN4, KIR3DL1,
RASSF1, AC006335.2, ATP5PDP2, LRRC43, TRBV5-1, MEI1, TRBJ1-5, CTD-2062A1.2, RP13-650G11.1, CASP8, ASCL2, TRAV8-5, IRF5, PRKCH, RP1-81D8.4, KB-1027C11.4, AIP, CDAN1, RP11-178L8.4, ITK, CYRIB, HIGD1C, ITGB2, GIMAP1-GIMAP5, DNASE1L2,
TRBJ2-1, POLR3H, KLRK1, TRDJ1, PCDHB7, GZMM, RP11-438N5.2, ZNF319, AGTRAP, PYHIN1, KLRC4, TRBJ2-3, KIR2DS5, RP11-62H7.2, AC004066.2, DUSP8P5, PARS2, KLRC2, TRGV9, TRMT61A, MATK, TPGS1, IPO13, DTHD1, RHEBL1,
IL2RG, STIM1, GNLY, TBX10, TREX2, TMSB10P1, AC108448.2, TIGD5, YAE1, RP11-15K19.2, TRBV21-1, SART1, CCND3, ZAP70, TFPT, RP11-366M4.11, FCRL3, BRAFP1, MPP3, NAA40, MAF1, TRAF3IP3, HSPE1P25, SH2D2A, PARP1,
TAF6L, KIR3DS1, DIP2A, CTB-133G6.1, TRBV10-1, NCR1, RP11-95M15.2, RP11-23J18.1, CD300LG, ZNF212, C20orf144, RPS29P20, SLAMF6, GPR25, ADGRE5, RAC2, DHX16, NCAPH2, AXIN1, RP11-206F17.2, UBXN1, TRGJP1, SULT6B1, ZBTB12, ENSAP2,
ZMYND19, OTOA, FBXL18, TRBJ2-4, HMGB1P41, PIDD1, FBXW4P1, FYN, RP11-167N4.4, HOPX, CYTIP, DGKQ, KIR2DL4, RPL39P34, CD244, ACTB, GPR137, GCC1, NCDN, PIK3CD, ZNF79, TAS2R5, PPP1R2P6, PANO1, RP11-1252D15.1
